# acyl-CoA dehydrogenase activity

Organism: Rattus norvegicus
Source: Gene Ontology annotations
Aspect: molecular function
Evidence codes: IBA biological aspect of ancestor; IDA direct assay; IEA electronic annotation; ISO sequence orthology; ISS sequence or structural similarity

Catalysis of the reaction: a 2,3-saturated acyl-CoA + H+ oxidized [electron-transfer flavoprotein] = a (2E)-enoyl-CoA + reduced [electron-transfer flavoprotein].

Genes annotated directly (7):
- Acad10 (acyl-CoA dehydrogenase family, member 10): enables, IEA; ISO
- Acad11 (acyl-CoA dehydrogenase family, member 11): enables, ISS; IBA; IEA; ISO
- Acad9 (acyl-CoA dehydrogenase family, member 9): enables, IEA; IBA; ISO
- Acadm (acyl-CoA dehydrogenase medium chain): enables, IDA PMID:15358373; IDA PMID:3968063; IEA; ISS; 1 more
- Acads (acyl-CoA dehydrogenase short chain): enables, IDA PMID:3968063; IDA PMID:8952487; IDA PMID:9459013; IEA; 1 more
- Acadsb (acyl-CoA dehydrogenase, short/branched chain): enables, IDA PMID:8660691; IEA; IBA
- Acadvl (acyl-CoA dehydrogenase, very long chain): enables, IDA PMID:8034667; IEA; ISO

Genes annotated directly: enables, IEA (4):
Acad8 Ivd Acadl Gcdh

Identifier: GO:0003995
Synonyms: acyl CoA dehydrogenase activity; acyl coenzyme A dehydrogenase activity; acyl-CoA reductase activity
Parent terms: is a oxidoreductase activity, acting on the CH-CH group of donors, with a flavin as acceptor
Child terms with annotated genes: glutaryl-CoA dehydrogenase activity (1); long-chain fatty acyl-CoA dehydrogenase activity (5); short-chain fatty acyl-CoA dehydrogenase activity (5); very-long-chain fatty acyl-CoA dehydrogenase activity (4); medium-chain fatty acyl-CoA dehydrogenase activity (8)
